FARP1 (Homo sapiens): relations recorded in curated interaction databases

FARP1 interacts with AHCY (IntAct) [PMID 28877994]; AKAP1 (IntAct/BioGRID) [PMID 26496610]; AKTIP (HPRD) [PMID 16169070]; ANK2 (IntAct/BioGRID) [PMID 26949739]; ANK3 (BioGRID) [PMID 34079125]; ANKFY1 (BioGRID) [PMID 32203420]; ARF6 (BioGRID) [PMID 34079125]; ASCC2 (HPRD) [PMID 16169070]; ASCL1 (BioGRID) [PMID 33961781]; ATP5F1C (HPRD) [PMID 16169070]; B3GAT1 (BioGRID) [PMID 34079125]; BRD2 (IntAct/BioGRID) [PMID 26496610]; BTF3 (BioGRID) [PMID 33644029]; C11orf52 (BioGRID) [PMID 34079125]; CAMKV (IntAct/BioGRID) [PMID 32707033]; CAPZA2 (IntAct/BioGRID) [PMID 26496610]; CD6 (BioGRID) [PMID 33961781]; CDC37 (IntAct/BioGRID) [PMID 32203420]; CDC42 (BioGRID) [PMID 31871319]; CDKN2A (IntAct) [PMID 34591642]; CEP170 (IntAct/BioGRID) [PMID 32203420]; CHMP4B (BioGRID) [PMID 31586073]; CIC (BioGRID) [PMID 29844126]; CPE (HPRD) [PMID 16169070]; CRELD1 (HPRD) [PMID 16169070].
FARP1 interacts with CTTN (IntAct) [PMID 28877994]; CXADR (BioGRID) [PMID 34079125]; DCAF8 (IntAct/BioGRID) [PMID 28514442, 33961781]; DCP2 (HPRD) [PMID 15231747]; DDB1 (BioGRID) [PMID 32203420]; DDX24 (HPRD) [PMID 16169070]; DHX34 (HPRD) [PMID 16169070]; DIRAS3 (BioGRID) [PMID 34079125]; DNAJC5 (BioGRID) [PMID 33957083]; DOT1L (BioGRID) [PMID 35850772]; DYNLT1 (BioGRID) [PMID 28718761]; ECT2 (BioGRID) [PMID 31586073]; EIF6 (HPRD) [PMID 16169070]; ELAVL1 (BioGRID) [PMID 19322201]; EPB41L4A (BioGRID) [PMID 34079125]; ESR1 (IntAct/BioGRID) [PMID 31527615]; EZH2 (HPRD) [PMID 16169070]; FAM219A (HPRD) [PMID 16169070]; FGF1 (BioGRID) [PMID 33961781]; FGF4 (BioGRID) [PMID 33961781]; FGFR1 (IntAct/BioGRID) [PMID 35384245]; FGFR3 (HPRD) [PMID 16169070]; FLOT1 (BioGRID) [PMID 34079125]; GAR1 (IntAct/BioGRID) [PMID 26496610, 33961781]; GEMIN7 (IntAct/BioGRID) [PMID 26496610].
FARP1 interacts with GJA1 (BioGRID) [PMID 34079125]; H1-2 (BioGRID) [PMID 33961781]; H2AB2 (BioGRID) [PMID 33961781]; H2AB3 (BioGRID) [PMID 33961781]; HADHA (BioGRID) [PMID 33961781]; HDLBP (BioGRID) [PMID 36244648]; HELB (HPRD) [PMID 12181327]; HGH1 (HPRD) [PMID 16169070]; HNRNPL (BioGRID) [PMID 28611215]; HOOK1 (BioGRID) [PMID 28718761]; IGFBP3 (HPRD) [PMID 16169070]; KCNJ2 (IntAct) [PMID 32541000]; KDM4D (IntAct/BioGRID) [PMID 24981860]; KEAP1 (IntAct) [PMID 34591642]; KIF14 (BioGRID) [PMID 31586073]; KIF23 (BioGRID) [PMID 31586073]; KLF6 (HPRD) [PMID 16169070]; KRAS (BioGRID) [PMID 30639242, 34079125]; LAMTOR1 (BioGRID) [PMID 34079125]; LCK (BioGRID) [PMID 34079125]; LRPAP1 (HPRD) [PMID 16169070]; LSM3 (BioGRID) [PMID 33961781]; LSM4 (BioGRID) [PMID 33961781]; LSM7 (BioGRID) [PMID 33961781]; LYN (BioGRID) [PMID 34079125].
FARP1 interacts with MAPT (IntAct) [PMID 35063084]; MARCKS (BioGRID) [PMID 34079125]; MEN1 (BioGRID) [PMID 35850772]; MOB1B (BioGRID) [PMID 37536630]; MOB2 (BioGRID) [PMID 37536630]; MOB3C (BioGRID) [PMID 37536630]; MRPS35 (IntAct/BioGRID) [PMID 32203420]; MTNAP1 (BioGRID) [PMID 35271311]; MYBBP1A (BioGRID) [PMID 33961781]; MYCN (BioGRID) [PMID 35013218]; MYL6B (BioGRID) [PMID 32203420]; MYO1C (IntAct/BioGRID) [PMID 26496610]; NAPA (IntAct) [PMID 28877994]; NAPG (IntAct) [PMID 28877994]; NOC2L (IntAct/BioGRID) [PMID 32203420]; NRAS (BioGRID) [PMID 30639242]; NSRP1 (BioGRID) [PMID 32203420]; NTRK1 (BioGRID) [PMID 25921289]; NUP214 (IntAct/BioGRID) [PMID 32203420]; NUPR1 (BioGRID) [PMID 32780723]; OCLN (BioGRID) [PMID 34079125]; PARD3 (BioGRID) [PMID 34079125]; PDGFRA (IntAct/BioGRID) [PMID 26496610]; PDGFRB (BioGRID) [PMID 33961781]; PHGDH (IntAct) [PMID 28877994].
FARP1 interacts with PIH1D1 (IntAct/BioGRID) [PMID 32296183]; PIK3R2 (IntAct) [PMID 28169297]; PKHD1 (BioGRID) [PMID 34079125]; PLEKHA4 (BioGRID) [PMID 31091453]; PLEKHA7 (IntAct) [PMID 28877994]; PLK1 (IntAct/BioGRID) [PMID 32707033]; PLPBP (IntAct/BioGRID) [PMID 32203420]; POLA1 (HPRD) [PMID 8223465]; PPP1CA (IntAct/BioGRID) [PMID 19389623]; PSD2 (BioGRID) [PMID 33961781]; PTPRG (IntAct/BioGRID) [PMID 27880917]; RAB35 (BioGRID) [PMID 34079125]; RAC1 (BioGRID) [PMID 31871319]; RAC2 (BioGRID) [PMID 31871319]; RAC3 (BioGRID) [PMID 31871319]; RAF1 (BioGRID) [PMID 36244648]; RBM23 (HPRD) [PMID 16169070]; RBM47 (BioGRID) [PMID 29395067]; RHOA (BioGRID) [PMID 31871319]; RHOB (BioGRID) [PMID 31871319, 34079125]; RHOC (BioGRID) [PMID 31871319]; RHOD (BioGRID) [PMID 31871319]; RHOF (BioGRID) [PMID 31871319]; RHOG (BioGRID) [PMID 31871319]; RHOH (BioGRID) [PMID 31871319].
FARP1 interacts with RHOJ (BioGRID) [PMID 31871319]; RHOQ (BioGRID) [PMID 31871319]; RHOU (BioGRID) [PMID 31871319]; RHOV (BioGRID) [PMID 31871319]; RIOK1 (IntAct/BioGRID) [PMID 32707033]; RIPK4 (IntAct/BioGRID) [PMID 26972000]; RND2 (BioGRID) [PMID 31871319]; RND3 (BioGRID) [PMID 31871319]; RNPS1 (BioGRID) [PMID 33961781]; RPN1 (IntAct) [PMID 28877994]; RPP30 (HPRD) [PMID 16169070]; RPRD1B (IntAct) [PMID 28877994]; RPSA (IntAct) [PMID 28877994]; RRBP1 (IntAct) [PMID 28877994]; RSPRY1 (IntAct) [PMID 28877994]; SAFB (IntAct) [PMID 28877994]; SDC1 (IntAct/BioGRID) [PMID 28514442, 33961781]; SDC2 (IntAct/BioGRID) [PMID 28514442, 33961781]; SDC3 (BioGRID) [PMID 35271311]; SDC4 (IntAct) [PMID 28877994]; SEC13 (IntAct) [PMID 28877994]; SEC23A (IntAct) [PMID 28877994]; SEC23B (IntAct) [PMID 28877994]; SEC24C (IntAct) [PMID 28877994]; SEH1L (IntAct) [PMID 28877994].
FARP1 interacts with SEMA7A (IntAct) [PMID 28877994]; SEPHS1 (IntAct) [PMID 28877994]; SEPTIN2 (IntAct) [PMID 28877994]; SEPTIN7 (IntAct) [PMID 28877994]; SERPINH1 (IntAct) [PMID 28877994]; SET (IntAct) [PMID 28877994]; SETD1A (IntAct) [PMID 28877994]; SETDB1 (HPRD) [PMID 16169070]; SF1 (IntAct) [PMID 28877994]; SFPQ (IntAct) [PMID 28877994]; SGF29 (IntAct) [PMID 28877994]; SGTA (IntAct) [PMID 28877994]; SH3GL1 (IntAct) [PMID 28877994]; SH3KBP1 (IntAct) [PMID 28877994]; SHKBP1 (IntAct) [PMID 28877994]; SIPA1L3 (IntAct) [PMID 28877994]; SIRT7 (BioGRID) [PMID 26867678]; SLBP (IntAct) [PMID 28877994]; SMN1 (IntAct) [PMID 28877994]; SMN2 (IntAct) [PMID 28877994]; SMTN (IntAct) [PMID 28877994]; SNCA (BioGRID) [PMID 36634849]; SNRNP70 (IntAct) [PMID 28877994]; SNRPB (BioGRID) [PMID 33961781]; SNRPD3 (BioGRID) [PMID 33961781].
FARP1 interacts with SNRPN (IntAct/BioGRID) [PMID 28514442, 33961781]; SNU13 (HPRD) [PMID 16169070]; SNW1 (IntAct) [PMID 28877994]; SNX9 (IntAct) [PMID 28877994]; SORBS1 (IntAct) [PMID 28877994]; SORBS2 (IntAct) [PMID 28877994]; SPINT1 (IntAct) [PMID 28877994]; SPTAN1 (IntAct) [PMID 28877994]; SPTBN1 (IntAct) [PMID 28877994]; SQSTM1 (IntAct/BioGRID) [PMID 28877994, 30581152]; SRC (IntAct) [PMID 28877994]; SRRM2 (IntAct) [PMID 28877994]; SRRT (IntAct) [PMID 28877994]; SSR1 (IntAct) [PMID 28877994]; STAU1 (BioGRID) [PMID 36232890]; STIP1 (BioGRID) [PMID 32203420]; STK40 (HPRD) [PMID 16169070]; STOML2 (IntAct) [PMID 28877994]; STON2 (IntAct) [PMID 28877994]; STX7 (BioGRID) [PMID 34079125]; SYNPO (IntAct/BioGRID) [PMID 26496610]; TAB1 (BioGRID) [PMID 32203420]; TIPARP (BioGRID) [PMID 35439318]; TMED10 (HPRD) [PMID 16169070]; TPX2 (BioGRID) [PMID 33961781].
FARP1 interacts with TRIM25 (BioGRID) [PMID 29117863]; TRIM67 (BioGRID) [PMID 36215168]; VPS33A (BioGRID) [PMID 29778605]; VPS33B (BioGRID) [PMID 35831314]; WDR6 (BioGRID) [PMID 32203420]; XPNPEP1 (HPRD) [PMID 16169070]; ZFPL1 (BioGRID) [PMID 34079125]; ZNF585A (BioGRID) [PMID 26496610]; ZRANB1 (BioGRID) [PMID 35944360].